Organism: Bos taurus
Source: Gene Ontology annotations
Aspect: biological process
Evidence codes: IEA electronic annotation

Genes annotated directly (3):
- IL1B (interleukin 1 beta): involved in, IEA
- CD44 (CD44 molecule): involved in, IEA
- BMP7 (bone morphogenetic protein 7): involved in, IEA

GO term: monocyte aggregation
The adhesion of one monocyte to one or more other monocytes via adhesion molecules.
Identifier: GO:0070487
Synonyms: mononuclear phagocyte aggregation
Parent terms: is a leukocyte aggregation
